osteoblast differentiation
Danio rerio, Gene Ontology annotations

The process whereby a relatively unspecialized cell acquires the specialized features of an osteoblast, a mesodermal or neural crest cell that gives rise to bone.

Identifier: GO:0001649
Synonyms: osteoblast cell differentiation
Parent terms: is a cell differentiation; part of ossification
Child terms with annotated genes: osteoblast development (1)
Aspect: biological process
Evidence codes: IBA biological aspect of ancestor; IEA electronic annotation; IMP mutant phenotype; ISS sequence or structural similarity

Genes annotated directly (8):
- bglapl (bone gamma-carboxyglutamate (gla) protein, like): involved in, IBA
- ext2 (exostosin glycosyltransferase 2): acts upstream of or within, IMP PMID:18654627
- lgr4 (leucine rich repeat containing G protein-coupled receptor 4): involved in, ISS
- ptch1 (patched 1): acts upstream of or within, IMP PMID:19906866
- ptch2 (patched 2): acts upstream of or within, IMP PMID:19906866
- runx1 (RUNX family transcription factor 1): involved in, IEA
- runx2b (RUNX family transcription factor 2b): involved in, IEA
- sp7 (Sp7 transcription factor): acts upstream of or within, IMP PMID:26992365 | involved in, IEA

Further genes annotated to more specific terms (1):
pth4
